# Hepatoerythropoietic porphyria

Organism: Homo sapiens
Source: Enrichr library Rare Diseases GeneRIF ARCHS4 Predictions
Set type: genes associated with a disease
Resource: https://www.ncbi.nlm.nih.gov/gene/about-generif

Genes (200):
ABCB10 ABCB10P4 AC073850.6 AHSP AK2 ALAD ALDH1A2 AMMECR1 ANK1 ANP32B AQP7P1 ATP6V0B AZU1 BCL2L1 BLVRB BMP2K BSG C1QBP CA1 CAT CCDC12 CCNA2 CCT3 CCT7 CDC27
CDC45 CEP85 CHIC2 CIZ1 CLIC2 CNTROB CPOX CR1L CT55 CTC-756D1.1 CYC1 DDI2 DEFA1 DEFA3 DEFA4 DHRS13 DMTN DNAJC9 DNPH1 DSCR8 E2F2 E2F4 E2F8 EIF2AK1 ELOCP19
EPB41 EPB42 EPOR ERFE ERMAP ESPN FAM117A FAM178B FBXO7 FECH FEN1 FHDC1 GAGE1 GART GATA1 GFI1B GFUS GIGYF1 GLRX5 GMPR GTPBP2 GTSF1 GYPA GYPB GYPC
GYPE HBA1 HBB HBBP1 HBD HBG1 HBG2 HBM HBQ1 HDGF HEMGN HIRA HK1 HMBS HMGB2 HPS1 ICAM4 IFIT1B IFRD2 KAT5 KCNH2 KEL KIF2C KIFC1 KLF1
KMT5A LBR LMAN2L LPIN2 LYL1 MAGEA3 MARCHF8 MCM5 MCM7 MDH2 MFSD2B MIMS2 MINPP1 MPP1 MRPL37 NATD1 NCAPG2 NCOA4 NFE2 NMU NUDT4 NUDT4B NUDT4P2 OAT OR2W3
OR51B4 OR51B5 OSBP2 PA2G4 PAQR9 PCTP PGLYRP1 PHF19 PIGQ PIM1 PKLR PRAME PRDX2 PRG3 PRRT4 PSMG1 PYCR2 RAB3IL1 RAD23A RANBP10 RBM38 RCL1 RENBP RERGL RFESD
RHAG RHCE RILP RIOK3 RIPOR3 RNASE3 RNF123 RP11-2J18.1 RUMY3 RUMY4 SAGE1 SLC1A5 SLC25A37 SLC25A39 SLC38A5 SLC4A1 SLC6A9 SLFN14 SMIM1 SND1 SPTA1 SPTB SSX1 STK11 STOM
STRADB TAL1 TALDO1 TANGO2 TBC1D22B TESC TFDP1 TFR2 TFRC TK1 TLCD4 TMCC2 TP53I13 TRAK2 TRIM10 TRIM58 TSPAN17 TSPO2 UBAC1 UROD UROS XK XPO7 YOD1 YPEL4
